Organism: Xenopus tropicalis
Source: Xenbase phenotype annotations

Genes whose perturbation gives this phenotype (1):
- zmym2 (zinc finger MYM-type containing 2): morpholino injection PMID:32891193

Phenotype: decreased size of the chondrocranium
An abnormal reduction in the size of the chondrocranium.
Identifier: XPO:0103332
Synonyms: abnormally small chondrocranium
